Organism: Homo sapiens
Source: Harmonizome dataset COSMIC Cell Line Gene Mutation Profiles
Set type: cell line
Association: gene-cell line associations by mutation of gene in cell line
Measurement: gene mutation by data aggregation

Genes (1116):
BTN2A1, CPSF1, RPL22, SH3KBP1, ICA1, MAVS, ABCA10, TRADD, PRKAR1B, MEGF11, YTHDC1, WDR11, GOLGA2, KIAA1671, TTYH2, SLC16A3, ARHGAP9, TUT7, ABL2, CUL7, ZNF572, FGFR4, CNTNAP3, FASN, NPRL2,
CA7, RNF2, RAP2C, PCDHGA11, XRCC6, NOC4L, WDR37, SPEN, DDX47, SNX29P2, GPR155, PACS1, DDHD1, SFI1, CASP7, LRRC34, MIIP, RANBP17, QSER1, GSTM2, MYO9B, MAPT, LRFN3, PSMD11, LAMB4,
EPX, SDK1, ACAD10, PKHD1L1, RPL26L1, KCNJ1, BPHL, TCN1, TXNDC5, GPR156, PIK3CA, ZNF704, DNA2, KDM8, SBF1, COL11A1, INTU, ADSS2, CROCC, TIGD2, SPAG9, SLC26A3, DSP, KRT79, ANK3,
WDR72, ZNF79, STAC3, ARMCX3, TSHZ3, PDLIM3, DNAH6, ZNF16, PCDHGB1, ABCA1, PPP1R16A, MICU1, EARS2, KDM5A, NCR2, RC3H1, MROH2B, WDR64, SCRIB, VPS37C, CD163L1, RCN1, SLC26A11, MICAL1, EVC,
ABCD1, SLC45A2, LELP1, CPSF4, OXSR1, NOTCH2, METTL2A, VIRMA, KRT7, ATP8B3, TTC3, ANKRD30B, RPL27, TUBB7P, SFT2D2, TIAM1, MICAL2, TREX2, EEF2KMT, DECR2, TAPBP, GABPB2, LMF2, DSE, GPM6A,
ATXN3, UGT3A2, LPIN1, SENP6, PCNX3, TMEM179B, DENND4A, SIK2, ADPRS, MARF1, PRKCE, HOXD12, ABHD17C, CAPRIN2, BTBD7, PDE6B, FRMPD1, MRPL11, SCUBE1, SLC25A1, NKAIN1, CYP27A1, ZSWIM8, OR10H5, SRP68,
CCDC146, SEL1L3, GALNT18, EI24, DYNLT1, CD300LG, KLRF1, NOD1, CABIN1, FER, SIT1, PPP2R1A, ADCY8, COL5A3, SART1, ZNF682, ANKHD1-EIF4EBP3, PRRC2B, KARS1, ZNF628, ACSS1, COL15A1, NUAK2, CDH3, MCTP2,
BMPR2, ZBTB46, EAF2, PLAC1, KLHDC4, BBS12, ZNF483, TSSK6, ADGRB1, SLC24A1, KYNU, CSH1, SF3B2, SCD5, DOCK3, R3HDM1, KRTAP24-1, CES4A, KIF26B, RHBG, HMCN1, SCN4A, ZKSCAN1, ABCF2, LIG3,
ARMCX2, TBC1D3P2, TM2D1, MAP1A, CELSR3, BRD4, SBNO2, CEP104, TLK2, SMARCA4, DCST1, LCE3E, WDR97, ZNF99, IZUMO1R, TNNC2, E2F4, ABCC9, CHD4, CRIPAK, DDX12P, SLC4A5, BRWD3, ABCA13, PDZD9,
NCOR2, EHBP1, EPB41L1, DDX60L, CUBN, ADAM17, SNX29P1, TRIM21, SLC27A6, ADCY2, RBMXL3, STIL, IL6R, ROPN1, EBF4, TPSAB1, GOLGA6A, INO80B, DDX3X, ABL1, CLCA2, FAM149B1, BBX, IKBIP, OR4E2,
PYROXD2, EEA1, GBE1, ZNF235, SLC35B3, CYC1, BTN2A2, SGSH, TRRAP, KRT82, SLC6A11, BSCL2, GLS2, PDZD2, ACOD1, SLC7A10, GCNT2, ZNF724, NPHP1, FGB, DIAPH2, GZMB, RPS9, SNAP91, FAM178B,
ERN1, SETD5, JPH1, MYOM3, KRT10-AS1, TMEM82, COASY, YIF1A, FREM1, PLEKHA5, IQGAP1, SHISA5, CRYZ, MTCL2, STRADA, RET, WNK2, CSTF2T, BRIX1, CASD1, KLHL22, NOTCH3, SLC25A15, LEPR, POMT1,
NCKAP1L, BRF1, ZP1, SYCP2, FSHR, ZFHX4, TEP1, MUC16, CNIH2, BAZ2A, NUP205, TBCD, CENPE, UBASH3A, ITGA10, PCDHB2, CAND1, PLEC, CHRNB3, GMPPB, TMEM143, RNF111, PSTPIP1, MYO18B, PIP5K1B,
ADGRV1, ASXL1, NEUROG2, DYRK4, HS3ST4, EPC1, PSAT1, DSCAM, BAZ1A, TNKS, LCA5L, TET2, TECPR1, VSIG4, TCHH, OR2T4, ZFYVE26, ZNF229, DGKB, ZNF827, FAM47A, INSL4, ERAL1, GABRA1, AACS,
CACNA1E, TPR, GBGT1, GPR4, KMT2C, OBSCN, LTBP1, BUB1, JCAD, ARHGEF26, CCDC18, CDK15, GPS2, ADGRB3, UBR5, CRIP1, H6PD, CELF4, BBS4, PRB2, ASB3, PLCL2, LANCL2, CCDC106, CACNB1,
OR6X1, TTLL3, GALNT9, GFOD1, ITGAE, DAAM2, SLC12A6, RNF150, SPTA1, LOXL1, LILRB2, ADAMTS15, DNAH17, SERPINI1, PSMA8, GRIA3, SMO, ADAM30, SYNPO2L, NRAP, SLC41A2, ZBTB37, FOXN3, TRMT44, TBC1D30,
ZNF28, SACK1H, NPNT, GLG1, ANO3, TUBD1, ARFGEF3, GLDC, INPP5K, ZFYVE28, VN1R2, CCDC154, CLEC4F, ZNF180, SLF2, RMDN3, BTN1A1, UTP6, EML4, ZFC3H1, LRRC53, ZNF227, KDM2A, MYF5, AXDND1,
NMD3, RPS6KA1, FUCA1, SLC46A2, PLA2G2F, COL13A1, ZNF774, RAVER2, SARDH, OR5T1, ANTXR2, SLC1A2, NYNRIN, LARP4, RBM43, PXDN, CDC42BPB, ATL3, DNAH11, IP6K3, DPP6, ZIC4, LRP2, TPBG, CTSK,
MSTO1, AUTS2, RASGRF1, NLRC3, ABCC10, KRTAP9-7, TIGD4, HOXD10, SLC71A2, TFE3, AFG3L2, CTNNBL1, LANCL1, VGLL4, NMU, MUC13, LRRN1, PDIA6, EGFL8, PITPNM3, ZNF14, NCKAP5, TMCC3, LMTK1, ARHGAP28,
TTC28, PI4KA, MACF1, DNAAF11, PRSS55, SPP1, LAMC1, WDR33, ZNF609, CNTNAP1, ZNF676, MCOLN1, ITGA5, DYNC1H1, CRISPLD2, HEATR6, NCR1, ANPEP, DNAJC28, ZC3H7A, ZNF587, RBCK1, DBNL, RAPGEF2, NEBL,
CBX2, RIC8A, DSN1, BNIP2, PKP4, FHIP2A, OR8U1, DIPK1A, CSHL1, HEXD, MYL11, PAMR1, DNAH7, BSN, NFATC4, TNXB, CYP2F1, HDAC7, SLC4A3, SVEP1, SNX24, HERC1, NAGLU, OR7G1, MUC3A,
SLC29A4, ZBTB20, GLT8D1, HCK, BCORL1, MON1A, DMD, MRGPRX2, FAM111B, CYP21A2, DYSF, STXBP5L, TDRD5, OPTC, HERC4, HELQ, TRIM17, RAPGEF1, CLDN11, MAGT1, TRIO, GNE, MSTN, PIGT, BICD2,
CD86, SYNE1, TRPM3, CCAR2, CACNA1I, ZSCAN18, RAB11FIP2, ARID5B, RASGRP4, ZNF208, TRIM37, SPAG1, NBAS, GIMAP8, OR4A13P, KRTAP4-6, SFTA3, NCDN, HERC2, PGRMC1, REPS1, ATP8A2, ZNF700, CEP290, RBM45,
RTL8A, UBE4A, TSC2, STX16, MYEOV, SLC39A12, DPP10, SSH1, LAIR1, NRF1, CENPN, PCDH15, GIPR, KIRREL1, KRTAP4-9, OTOF, GPR142, FMR1, TMEM63B, IGF2, TRPC5, UBR4, TMEM181, MUTYH, CYTH1,
UBE2O, BIN2, CDC42BPG, MUC4, PYCR1, HTR3C, EPB41L2, SETDB1, FBN1, PRELID3A, TGFB1I1, ADAR, FEM1C, LRPAP1, CD163, BUB1B, ZNF768, SIGLEC8, CEP170, MUC2, CATSPER4, MOV10, GH1, KLC4, HLA-C,
FYB1, SUPT7L, MAST3, CCR7, OR6F1, ENPP6, SLC9B2, GPC5, PLPPR2, HECW2, KIF21B, TPP2, CCDC57, BCAP31, ANKS4B, ATP2C2, IFI44L, TDRD12, ETV4, NSRP1, RALBP1, ZNF91, TLR10, OR5L2, OR6P1,
RPL3L, KTI12, ERBIN, CASKIN2, ADAMTS14, BRAT1, EP300, RYR3, MID1, GALNT3, ADRA2A, SI, SFTPD, GRB14, TUBB6, SZT2, HLCS, TUBGCP3, SREBF1, PPL, MCMBP, HCFC1, TEKTL1, UNC80, ACLY,
CFAP45, ARRDC1, SDK2, STAT5B, SCN2A, CBS, OR2T11, DDHD2, MPP4, RBPJL, NOP53, AIFM3, CSTA, ADAM12, NR2C2, AHCY, DENND4B, OSBPL3, FCRL5, HYDIN, CYSLTR1, ADGRG5, OR2L13, RAB32, PAXBP1,
ZFHX2, STARD9, KLHL26, HAP1, TUBB8, ZPBP2, WDR75, NT5C1A, GREB1L, HNF1B, SETDB2, HTR1D, CNOT4, SUPT20H, AMOT, MED4, ZNF711, ZNF154, ALPI, CMPK2, CAT, SCAI, MPG, ZBTB6, CHD9,
PBX3, GANAB, CHI3L1, ZFYVE19, SLC2A14, TTN, EDEM3, PLEKHN1, ZNF613, SIPA1L1, LRRC37B, EPRS1, SLC2A6, NSD1, IL1RAPL1, OTOG, CBR1, IQCE, GNAZ, HMGCS2, TNS4, EIF3A, IKBKB, RNF139, ARPC1B,
WNK3, MORC4, TG, IL33R, EFCAB11, ATAD3C, AGTPBP1, PALM, NHSL1, MON2, CDHR3, CDK17, RC3H2, SPOCK3, TXNDC12, AVPR1B, FDX2, UPF3B, SHPRH, EYA2, GOLGA1, CMBL, ST6GALNAC1, LRRIQ3, PSMB3,
PLIN3, APBB1, SPTBN1, METTL23, KLHL6, CRIM1, CCDC40, LRRK2, RTL4, KRTAP13-1, ZNF506, CIITA, ATP10D, FAT4, SMTNL1, ULK1, CCNB2, PHTF2, ABHD5, KIAA1755, TBX5, COL6A2, HDLBP, CDV3, UVSSA,
ALPK1, C5AR2, NXPE2, ERN2, EYS, HJV, ITGA7, CPSF3, CARS2, VPS13C, ZC3H8, LRG1, SIX5, RFX1, SYNE3, PABPC1L, IL17RC, NCAPH2, PLIN2, ENTREP1, IFNLR1, OTOA, HAUS5, CCNA2, PCDH1,
TRPM1, H3-3B, SLFNL1, MC3R, IL10RB, LRRCC1, CECR2, PLEKHM1, TLN1, CIAPIN1, ZNF668, SEC16A, ATL1, TIAM2, NWD2, TAF5L, CSPG4, NUBP2, NAA60, TRIP10, NBEAL2, GOLGA8IP, BAG4, SYNM, LRP1B,
METAP2, SHMT1, INO80, FCN3, GEMIN4, RB1CC1, GPRC5D, REV3L, GABRQ, OR4M2, RHBDL3, PRR21, DNAH10, UMPS, PIPOX, ZRANB3, POLK, ENAM, MYBBP1A, DSTYK, RAI1, DCP1B, ZFP1, LIN37, TUBB3,
ZNF304, WDR3, YIPF1, CEP131, ZNF19, NFATC2, SEPHS2, FUS, ARHGAP35, TLL2, CLIP4, THSD4, SEC16B, MAPKBP1, UTS2, ZSWIM5, CCPG1, UGGT1, CLEC9A, IFT88, SLITRK2, USH2A, KNG1, ZNF555, RUFY1,
PTPN13, FRK, CDH16, TRAPPC9, OR4C16, SPATA9, HSPA1L, ZNF665, ZNF534, HOXD1, EXOC1, KCNK16, AAMP, DOK3, JMJD7-PLA2G4B, TACC2, MGST3, PPP1R12B, DLL4, NEFM, STARD3, PRPF8, SP4, NIPBL, FCAMR,
NUMA1, RASGRP1, KRI1, NOD2, WNK1, CLTCL1, TPST2, HGFAC, DIP2A, PPAT, ZFPM2, RIMKLB, NLRP9, TAF2, KIAA0408, CRELD1, XIRP2, MARCHF6, MAD2L2, HK2, BSND, ZBTB3, CTTNBP2, WDR35, ARSL,
NRXN2, KLHL31, CLCN6, ZNF638, B4GALT2, MICALL1, GTF3C1, CYP2D6, MTSS1, COL4A4, RELT, PCDHGA1, CRYBB1, DCST2, MLLT10, FAM47C, ADGRA3, UPRT, PFN3, COPB2, BIRC2, TAGLN3, TCEANC, IGLON5, ACTR6,
OR14K1, LAMP3, ZBTB22, RAG1, BARD1, WDR87, MUC3B, ANO4, LRRK1, INHA, ZNF835, PLEKHG5, NLGN4X, EVA1A, STK32B, LMOD2, PRRT2, SCAF11, SEC14L1, GET4, CYLC1, SETD1B, PTPRC, INSIG1, ANKHD1,
LRBA, PTCH1, DNAH14, ADARB1, TYRO3, DNAH3, TRIM74, MFSD2B, TEX15, GTPBP3, MCFD2, CASP10, FBLN1, KRTAP10-5, LRP5L, FLG, BICRAL, ZNF234, SRGAP3, PRAM1, KRT24, CR2, THNSL1, FAM184B, LCN1,
TACR1, ATP4A, OTUD7A, APBA1, ZBTB44, SLFN12L, SLC27A3, GPT, UNK, EIF2B4, CACNA2D3, TOP3B, MRTFA, SLC7A7, SYP, AHNAK, PKLR, COL18A1, POU3F1, EZH1, MCM8, SEMA3B, GRM7, ABHD10, ATRN,
PLAGL2, SOAT2, RHOT2, RPN1, PIGG, ATAD2B, VWF, ITPR1, OLFML2A, DST, BRSK2, INO80D, CCDC88A, C3, HCN3, ENTREP3, EPPK1, CLCN3, ANO10, RER1, PLXNA3, NSUN2, CYP3A5, TUBB1, MYO10,
REP15, C9, ASPM, MB21D2, SLC38A10, KCNG3, MTA3, WASL, PKD1, SLC2A5, PPCDC, AUNIP, ZKSCAN2, MTMR12, OLA1, OR2T2, FLG2, UNC13D, RPS2, DUXA, PDGFRA, CSRP2, SLC5A6, DAZAP1, MGRN1,
KMT2D, TRAPPC10, TRPA1, PLCH2, RFXANK, AOC2, TP53, PRAME, SRCAP, PLD5, MYCBP2, LRRC61, PNMA8A, ITPR3, RBM34, MEFV

Gene list: OCUB-M
A immortal human mammary gland-derived cell line cell that has the characteristics: Same as OCUB-1, OCUB-F. Chromosome = pseudotetraploid. (Cell Line Ontology, CLO_0051609)
